Elevated expression in skeletal muscle (tissue) (part 2 of 2)
Homo sapiens, Human Protein Atlas

Genes, continued:
- ENSG00000251184: (group enriched, 1.4 nTPM)
- DNASE1L1: (tissue enhanced, 136.0 nTPM)
- STAC3: (group enriched, 2168.8 nTPM)
- PAX3: (tissue enhanced, 3.4 nTPM)
- APOL5: (tissue enhanced, 1.3 nTPM)
- LRRC2: (group enriched, 154.3 nTPM)
- HTD2: (tissue enhanced, 41.0 nTPM)
- MAMSTR: (group enriched, 83.3 nTPM)
- LOC128071547: (tissue enhanced, 11.5 nTPM)
- PPP1R3C: (tissue enhanced, 850.6 nTPM)
- OBSCN: (group enriched, 320.2 nTPM)
- KLHL41: (group enriched, 4718.5 nTPM)
- YWHAG: (tissue enhanced, 327.6 nTPM)
- GYG1: (tissue enhanced, 535.2 nTPM)
- PHKB: (tissue enhanced, 122.8 nTPM)
- NDRG2: (tissue enhanced, 1707.9 nTPM)
- CARM1: (tissue enhanced, 103.6 nTPM)
- IP6K3: (group enriched, 290.7 nTPM)
- CHCHD10 (coiled-coil-helix-coiled-coil-helix domain containing 10): (tissue enhanced, 1222.7 nTPM)
- NDUFB11: (tissue enhanced, 661.3 nTPM)
- ST3GAL3: (tissue enhanced, 82.4 nTPM)
- KCNA7: (group enriched, 74.6 nTPM)
- ADPRHL1: (group enriched, 246.1 nTPM)
- SSH2 (slingshot protein phosphatase 2): (tissue enhanced, 92.5 nTPM)
- SIX2: (tissue enhanced, 32.0 nTPM)
- SPMIP1: (tissue enhanced, 10.3 nTPM)
- MYH14: (tissue enhanced, 133.3 nTPM)
- ART1: (group enriched, 44.4 nTPM)
- CAPN3: (tissue enhanced, 848.7 nTPM)
- MIOS: (tissue enhanced, 81.5 nTPM)
- BTBD1: (tissue enhanced, 304.4 nTPM)
- FAM78A: (tissue enhanced, 58.8 nTPM)
- RGMA (repulsive guidance molecule BMP co-receptor a): (tissue enhanced, 189.3 nTPM)
- PRKACA: (tissue enhanced, 276.2 nTPM)
- MTLN: (group enriched, 736.2 nTPM)
- SYNPO2: (tissue enhanced, 952.4 nTPM)
- UBE2D4 (ubiquitin conjugating enzyme E2 D4): (tissue enhanced, 30.4 nTPM)
- KLHL30: (tissue enriched, 140.7 nTPM)
- ABCC12: (group enriched, 1.3 nTPM)
- LRRC14B: (group enriched, 106.6 nTPM)
- PITX2: (tissue enhanced, 40.4 nTPM)
- MAP3K7CL: (tissue enhanced, 36.5 nTPM)
- SLC25A11: (group enriched, 294.7 nTPM)
- TUBA8: (tissue enhanced, 311.3 nTPM)
- ENSG00000131152: (tissue enhanced, 4.0 nTPM)
- NDUFA7: (tissue enhanced, 253.2 nTPM)
- ORAI1: (tissue enhanced, 57.2 nTPM)
- MYL12A: (group enriched, 3053.6 nTPM)
- USP28: (tissue enhanced, 53.2 nTPM)
- SMYD2: (group enriched, 86.6 nTPM)
- MYOD1: (tissue enriched, 34.4 nTPM)
- DYSF (dysferlin): (tissue enhanced, 119.0 nTPM)
- IMPA2: (tissue enhanced, 260.2 nTPM)
- UQCRC1: (tissue enhanced, 718.0 nTPM)
- KCNJ12: (group enriched, 64.7 nTPM)
- SYPL2: (group enriched, 340.5 nTPM)
- KCNS3: (tissue enhanced, 80.6 nTPM)
- ENSG00000266953: (group enriched, 2.5 nTPM)
- SPDYE2B: (tissue enhanced, 2.9 nTPM)
- KIAA1217: (tissue enhanced, 101.4 nTPM)
- TMEM182: (group enriched, 141.0 nTPM)
- DDN: (group enriched, 277.8 nTPM)
- CHRNA10: (tissue enriched, 44.8 nTPM)
- LRRC30: (group enriched, 14.8 nTPM)
- ANKRD23: (group enriched, 1347.5 nTPM)
- RAB12: (tissue enhanced, 180.3 nTPM)
- LGR5: (tissue enhanced, 21.2 nTPM)
- DOK5: (tissue enhanced, 43.1 nTPM)
- ENSG00000291315: (tissue enriched, 37.7 nTPM)
- EXTL1: (group enriched, 11.9 nTPM)
- PPP1R1A: (tissue enhanced, 779.6 nTPM)
- MINAR2: (tissue enriched, 33.0 nTPM)
- PDK4: (tissue enhanced, 2154.8 nTPM)
- KLHL34: (tissue enriched, 23.9 nTPM)
- PRSS56: (tissue enhanced, 9.1 nTPM)
- RNF144B (ring finger protein 144B): (tissue enhanced, 53.3 nTPM)
- FKBP5: (tissue enhanced, 833.2 nTPM)
- PTGES2: (tissue enhanced, 131.0 nTPM)
- DCUN1D2: (tissue enhanced, 101.9 nTPM)
- GBE1: (tissue enhanced, 141.9 nTPM)
- SNAI3: (tissue enriched, 29.3 nTPM)
- PEBP4: (tissue enhanced, 628.6 nTPM)
- KIAA0408: (tissue enhanced, 26.4 nTPM)
- YBX3: (group enriched, 4495.4 nTPM)
- RILPL1 (Rab interacting lysosomal protein like 1): (tissue enhanced, 83.2 nTPM)
- FITM1: (group enriched, 218.2 nTPM)
- ECPAS: (tissue enhanced, 227.2 nTPM)
- HCFC1R1: (tissue enhanced, 479.9 nTPM)
- CCDC9B: (tissue enhanced, 57.0 nTPM)
- SLC25A12: (tissue enhanced, 44.6 nTPM)
- LSMEM1: (tissue enriched, 76.4 nTPM)
- MUSTN1: (group enriched, 1710.5 nTPM)
- HRC: (group enriched, 424.2 nTPM)
- MYH2: (group enriched, 11977.3 nTPM)
- IDI2: (tissue enriched, 261.6 nTPM)
- PAX7: (group enriched, 5.3 nTPM)
- PARVB: (tissue enhanced, 183.6 nTPM)
- MYH8: (group enriched, 16.1 nTPM)
- MAP3K20: (tissue enhanced, 245.3 nTPM)
- NDUFA12: (tissue enhanced, 522.0 nTPM)
- PCBD2: (tissue enhanced, 46.2 nTPM)
- ACTN2: (group enriched, 1961.6 nTPM)
- ULBP3: (tissue enhanced, 6.1 nTPM)
- NDUFS7: (tissue enhanced, 623.2 nTPM)
- RASA4 (RAS p21 protein activator 4): (group enriched, 223.0 nTPM)
- MYF5: (group enriched, 5.2 nTPM)
- HS3ST5: (tissue enhanced, 3.0 nTPM)
- CACNG6: (group enriched, 84.9 nTPM)
- PGM1: (group enriched, 1460.8 nTPM)
- TNNI2: (group enriched, 7469.2 nTPM)
- SRL: (group enriched, 478.1 nTPM)
- ATOH8: (tissue enhanced, 17.2 nTPM)
- PRAMEF9: (tissue enriched, 31.2 nTPM)
- COX5A: (tissue enhanced, 1561.5 nTPM)
- KLHL21: (tissue enhanced, 160.3 nTPM)
- PDLIM3 (PDZ and LIM domain 3): (group enriched, 3108.5 nTPM)
- NIPSNAP2: (group enriched, 604.5 nTPM)
- SPAG7: (tissue enhanced, 286.1 nTPM)
- PSME4: (tissue enhanced, 53.7 nTPM)
- LMOD3: (tissue enhanced, 430.5 nTPM)
- UQCC5: (tissue enhanced, 122.3 nTPM)
- MYLK4: (group enriched, 27.0 nTPM)
- PHKA1: (group enriched, 96.1 nTPM)
- JPH1: (group enriched, 222.3 nTPM)
- MYOZ1: (group enriched, 6684.6 nTPM)
- PDK2: (tissue enhanced, 202.5 nTPM)
- ESRRA: (tissue enhanced, 179.8 nTPM)
- LINGO4: (tissue enhanced, 22.7 nTPM)
- RBM24: (group enriched, 293.2 nTPM)
- PGPEP1L: (tissue enriched, 28.6 nTPM)
- EBAG9UORF (uncharacterized EBAG9uORF): (tissue enriched, 8.2 nTPM)
- PLCD3 (phospholipase C delta 3): (tissue enhanced, 80.4 nTPM)
- NNT: (tissue enhanced, 223.6 nTPM)
- NDUFS1: (tissue enhanced, 210.5 nTPM)
- CLCN1: (tissue enriched, 60.4 nTPM)
- PKIA: (group enriched, 1087.6 nTPM)
- LMCD1: (tissue enhanced, 537.1 nTPM)
- NDUFB5: (tissue enhanced, 226.3 nTPM)
- IQSEC2: (tissue enhanced, 57.4 nTPM)
- RNF220: (group enriched, 22.8 nTPM)
- E2F8: (tissue enhanced, 11.8 nTPM)
- POPDC3: (group enriched, 76.4 nTPM)
- ACSS2: (tissue enhanced, 109.9 nTPM)
- GOT1: (tissue enhanced, 458.7 nTPM)
- DUSP26: (tissue enhanced, 394.8 nTPM)
- DTNA: (group enriched, 152.8 nTPM)
- ASB2: (tissue enhanced, 494.8 nTPM)
- KCNJ11: (tissue enhanced, 106.1 nTPM)
- AKAP1: (tissue enhanced, 194.7 nTPM)
- XIRP2: (tissue enhanced, 962.9 nTPM)
- LRRC38: (group enriched, 44.7 nTPM)
- CD99L2 (CD99 molecule like 2): (tissue enhanced, 170.4 nTPM)
- SCN4A: (group enriched, 128.7 nTPM)
- HOXA10: (tissue enhanced, 60.5 nTPM)
- TNNT1: (group enriched, 20208.4 nTPM)
- GYS1: (group enriched, 299.1 nTPM)
- LOC128125822: (tissue enhanced, 25.2 nTPM)
- COBL: (tissue enhanced, 124.0 nTPM)
- PPP2R3A: (group enriched, 168.9 nTPM)
- AC007325.4: (group enriched, 107.0 nTPM)
- HEXIM2 (HEXIM P-TEFb complex subunit 2): (tissue enhanced, 43.5 nTPM)
- TMEM266: (group enriched, 5.5 nTPM)
- FXYD1: (tissue enhanced, 1295.2 nTPM)
- LRRC39: (tissue enhanced, 403.8 nTPM)
- KBTBD12: (tissue enhanced, 55.0 nTPM)
- ASB15: (tissue enhanced, 111.8 nTPM)
- TNFRSF13B: (group enriched, 58.7 nTPM)
- TRIM55: (group enriched, 27.7 nTPM)
- HDAC4: (tissue enhanced, 33.2 nTPM)
- PSMD2: (tissue enhanced, 300.1 nTPM)
- CHAF1B: (tissue enhanced, 14.6 nTPM)
- P2RY2: (tissue enhanced, 46.6 nTPM)
- RTN2: (group enriched, 477.7 nTPM)
- ECHDC3: (tissue enhanced, 122.5 nTPM)
- KCNQ5: (group enriched, 15.2 nTPM)
- ENAM: (tissue enhanced, 4.5 nTPM)
- ZNF556: (tissue enhanced, 2.3 nTPM)
- FRMD3: (tissue enhanced, 76.1 nTPM)
- CIPC: (tissue enhanced, 123.7 nTPM)
- MLXIP (MLX interacting protein): (tissue enhanced, 123.0 nTPM)
- EEPD1: (tissue enhanced, 45.3 nTPM)
- YBX1: (tissue enhanced, 1910.6 nTPM)
- SGCD: (tissue enhanced, 40.2 nTPM)
- MRPL15: (tissue enhanced, 273.0 nTPM)
- TMOD4: (group enriched, 1148.5 nTPM)
- NFE2L1: (tissue enhanced, 1273.4 nTPM)
- LIN7B: (tissue enhanced, 50.4 nTPM)
- DMRT2 (doublesex and mab-3 related transcription factor 2): (group enriched, 12.2 nTPM)
- ASB5: (group enriched, 203.4 nTPM)
- CHMP1B: (tissue enriched, 344.7 nTPM)
- RPP25L: (tissue enhanced, 115.5 nTPM)
- TBX15: (tissue enhanced, 124.6 nTPM)
- CECR2: (tissue enhanced, 18.3 nTPM)
- NPHP1: (tissue enhanced, 34.0 nTPM)
- CPT1B: (group enriched, 136.9 nTPM)
- RAB5IF: (tissue enhanced, 222.7 nTPM)
- NXN: (tissue enhanced, 95.2 nTPM)
- UBAC1: (tissue enhanced, 290.9 nTPM)
- IL17D (interleukin 17D): (group enriched, 122.7 nTPM)
- TXLNB: (group enriched, 280.9 nTPM)
- TRIM72 (tripartite motif containing 72): (group enriched, 142.2 nTPM)
- MDH2: (tissue enhanced, 652.9 nTPM)
- ANKRD9: (tissue enhanced, 148.8 nTPM)
- MYOZ3: (group enriched, 219.3 nTPM)
- PDHA1: (tissue enhanced, 209.1 nTPM)
- MID1IP1: (tissue enhanced, 140.7 nTPM)
- SGCA: (group enriched, 435.8 nTPM)
- ACTN3: (tissue enriched, 1567.3 nTPM)
- PTPN3: (tissue enhanced, 59.5 nTPM)
- ENSG00000268163: (tissue enhanced, 1.0 nTPM)
- TACC2: (tissue enhanced, 371.3 nTPM)
- IL12RB2: (tissue enhanced, 3.3 nTPM)
- CHRNG: (tissue enriched, 31.5 nTPM)
- CMYA5: (group enriched, 573.2 nTPM)
- SPTB: (tissue enhanced, 153.7 nTPM)
- SLC25A34: (group enriched, 36.5 nTPM)
- RPL3L: (tissue enhanced, 884.0 nTPM)
- CHAC1: (tissue enhanced, 108.2 nTPM)
- STK25: (tissue enhanced, 459.7 nTPM)
- CACNA2D1: (tissue enhanced, 72.5 nTPM)
- PINK1: (tissue enhanced, 358.8 nTPM)
- YIPF7: (group enriched, 64.6 nTPM)
- KY: (tissue enhanced, 15.2 nTPM)
- FLII: (tissue enhanced, 239.7 nTPM)
- ENSG00000257767: (tissue enhanced, 35.6 nTPM)
- COX10: (tissue enhanced, 40.5 nTPM)
- TRIM54: (group enriched, 570.0 nTPM)
- ZNF106: (group enriched, 367.4 nTPM)
- PRODH: (tissue enhanced, 46.7 nTPM)
- CARNS1: (group enriched, 70.1 nTPM)
- NT5C3A: (tissue enhanced, 82.6 nTPM)
- PRKAR2A: (tissue enhanced, 81.8 nTPM)
- CRAT: (tissue enhanced, 206.8 nTPM)
- ZNF703: (tissue enhanced, 104.7 nTPM)
- CDH4: (group enriched, 3.5 nTPM)
- RETREG1: (tissue enhanced, 117.5 nTPM)
- CORO6: (group enriched, 342.1 nTPM)
- GAPDH: (group enriched, 25843.3 nTPM)
- CIMAP1D: (group enriched, 7.7 nTPM)
- ENSG00000289490: (tissue enriched, 4.4 nTPM)
- NDUFB10: (group enriched, 1217.5 nTPM)
- FKBP3: (tissue enhanced, 397.6 nTPM)
- CES3: (tissue enhanced, 23.6 nTPM)
- RRAD: (group enriched, 776.8 nTPM)
- NEURL1: (tissue enhanced, 136.2 nTPM)
- PPP3CB: (tissue enhanced, 355.5 nTPM)
- TRIM41: (group enriched, 24.4 nTPM)
- MAPRE3: (tissue enhanced, 139.6 nTPM)
- APOBEC2: (tissue enhanced, 799.8 nTPM)
- TRIM45: (tissue enhanced, 27.3 nTPM)
- USP13: (group enriched, 99.1 nTPM)
- GPATCH4: (tissue enhanced, 65.1 nTPM)
- NEDD8-MDP1: (tissue enhanced, 1.2 nTPM)
- KRTAP19-3: (group enriched, 6.9 nTPM)
- TNNT3 (troponin T3, fast skeletal type): (group enriched, 13033.0 nTPM)
- BIN1: (group enriched, 1986.0 nTPM)
- AMDHD1: (tissue enhanced, 25.4 nTPM)
- WWP1: (tissue enhanced, 160.5 nTPM)
- ZBED1: (tissue enhanced, 67.6 nTPM)
- CDC37L1: (tissue enhanced, 80.0 nTPM)
- ACHE: (group enriched, 152.9 nTPM)
- LRRC66: (tissue enhanced, 7.4 nTPM)
- MYH3: (tissue enhanced, 20.2 nTPM)
- MYLK2: (tissue enriched, 686.1 nTPM)
- SNRNP25: (tissue enhanced, 123.3 nTPM)
- STRIP2: (tissue enhanced, 26.7 nTPM)
- IGDCC4: (tissue enhanced, 9.9 nTPM)
- TMEM140: (tissue enhanced, 83.5 nTPM)
- ATP1A2: (group enriched, 825.7 nTPM)
- FSD2: (group enriched, 144.6 nTPM)
- GKAP1: (group enriched, 47.1 nTPM)
- BAG3: (tissue enhanced, 489.5 nTPM)
- NDUFB3: (tissue enhanced, 659.2 nTPM)
- GRSF1: (tissue enhanced, 242.1 nTPM)
- CNTFR: (tissue enhanced, 120.6 nTPM)
- ITGB6: (tissue enhanced, 74.9 nTPM)
- MYH1 (myosin heavy chain 1): (tissue enriched, 7384.5 nTPM)
- PKDCC: (tissue enhanced, 85.0 nTPM)
- BEST3: (group enriched, 66.8 nTPM)
- GADL1: (group enriched, 24.7 nTPM)
- CNKSR1: (tissue enhanced, 53.5 nTPM)
- HADHB: (tissue enhanced, 917.1 nTPM)
- PGAM2 (phosphoglycerate mutase 2): (group enriched, 4078.1 nTPM)
- COQ8A: (group enriched, 1091.3 nTPM)
- B3GALT1: (tissue enhanced, 4.3 nTPM)
- ENSG00000262660: (tissue enhanced, 1.0 nTPM)
- RRAGD: (tissue enhanced, 79.1 nTPM)
- MAP7D1 (MAP7 domain containing 1): (tissue enhanced, 267.9 nTPM)
- PSTPIP2 (proline-serine-threonine phosphatase interacting protein 2): (group enriched, 30.9 nTPM)
- BOP1: (tissue enhanced, 69.1 nTPM)
- AK1: (tissue enhanced, 1262.8 nTPM)
- PPP2R3B: (group enriched, 87.3 nTPM)
- MYL6B: (tissue enhanced, 639.5 nTPM)
- PABPC4: (tissue enhanced, 448.1 nTPM)
- SGCG: (group enriched, 148.0 nTPM)
- RNF123 (ring finger protein 123): (tissue enhanced, 149.4 nTPM)
- P2RX6: (tissue enhanced, 31.7 nTPM)
- PLA2G15: (tissue enhanced, 56.3 nTPM)
- AAMDC: (tissue enhanced, 621.6 nTPM)
- ABLIM2 (actin binding LIM protein family member 2): (group enriched, 188.4 nTPM)
- DYRK1B: (tissue enhanced, 124.8 nTPM)
- ADCY9: (tissue enhanced, 48.5 nTPM)
- EN1 (engrailed homeobox 1): (group enriched, 13.0 nTPM)
- PPM1N: (tissue enriched, 167.1 nTPM)
- PRKAB2: (tissue enhanced, 91.1 nTPM)
- CA3: (tissue enriched, 4941.5 nTPM)
- PLPP7 (phospholipid phosphatase 7 (inactive)): (group enriched, 196.8 nTPM)
- SMPX: (group enriched, 1108.9 nTPM)
- GPT2 (glutamic--pyruvic transaminase 2): (tissue enhanced, 165.4 nTPM)
- RAF1 (Raf-1 proto-oncogene, serine/threonine kinase): (tissue enhanced, 163.1 nTPM)
- SLC16A3: (tissue enhanced, 134.4 nTPM)
- NXPE3: (tissue enhanced, 55.7 nTPM)
- SLC16A10: (tissue enhanced, 33.7 nTPM)
- PDLIM5: (group enriched, 1089.9 nTPM)
- MFN2: (tissue enhanced, 290.9 nTPM)
- GRIP2: (group enriched, 33.5 nTPM)
- BCDIN3D: (tissue enriched, 20.4 nTPM)
- ENSG00000285625: (tissue enhanced, 3.3 nTPM)
- SYNE2: (tissue enhanced, 185.6 nTPM)
- ARX: (group enriched, 25.0 nTPM)
- CIMIP2B: (tissue enhanced, 299.2 nTPM)
- TOM1: (tissue enhanced, 212.6 nTPM)
- GMPR: (tissue enhanced, 343.9 nTPM)
- TBC1D4: (tissue enhanced, 77.5 nTPM)
- LIMCH1: (tissue enhanced, 191.0 nTPM)
- CASQ1: (group enriched, 4161.9 nTPM)
- ENO3: (group enriched, 13830.4 nTPM)
- TRPV3: (group enriched, 1.7 nTPM)
- RASGRP3: (tissue enhanced, 39.3 nTPM)
- DCAF6: (group enriched, 585.8 nTPM)
- CIROZ: (tissue enhanced, 15.7 nTPM)
- GAMT: (tissue enhanced, 1157.4 nTPM)
- OGDH: (tissue enhanced, 340.6 nTPM)
- LMO1: (tissue enhanced, 27.5 nTPM)
- HYAL4: (tissue enhanced, 3.8 nTPM)
- PDE4D (phosphodiesterase 4D): (tissue enhanced, 63.5 nTPM)
- AMOTL1: (tissue enhanced, 104.6 nTPM)
- PPDPFL: (tissue enriched, 741.2 nTPM)
- TNNC1: (group enriched, 19761.9 nTPM)
- FGF13: (tissue enhanced, 51.9 nTPM)
- SYNPO2L: (group enriched, 261.4 nTPM)
- NEB: (group enriched, 7182.0 nTPM)
- KLHL31: (tissue enhanced, 136.8 nTPM)
- FYCO1: (tissue enhanced, 246.2 nTPM)
- PACS2: (group enriched, 31.6 nTPM)
- TAL2: (tissue enriched, 12.8 nTPM)
- KLHL38: (tissue enhanced, 238.4 nTPM)
- HSPB6 (heat shock protein family B (small) member 6): (tissue enhanced, 2832.4 nTPM)
- NRDC: (tissue enhanced, 266.0 nTPM)
- MYL2: (group enriched, 27153.8 nTPM)
- RYR3: (tissue enhanced, 22.6 nTPM)
- PPP1R3A: (group enriched, 143.1 nTPM)
- XPO4: (tissue enhanced, 41.5 nTPM)
- MAP4: (tissue enhanced, 562.4 nTPM)
- AFAP1L1: (tissue enhanced, 29.6 nTPM)
- ZNF784: (tissue enhanced, 40.2 nTPM)
- FABP3: (group enriched, 525.2 nTPM)
- MAST2: (tissue enhanced, 161.4 nTPM)
- PSMD8: (tissue enhanced, 667.0 nTPM)
- SIX4: (group enriched, 13.1 nTPM)
- MYF6 (myogenic factor 6): (group enriched, 471.7 nTPM)
- MYH7B: (group enriched, 147.2 nTPM)
- SRPK3: (tissue enhanced, 198.2 nTPM)
- ENSG00000206549: (tissue enhanced, 4.5 nTPM)
- MLF1: (tissue enhanced, 170.9 nTPM)
- MSTN: (group enriched, 9.4 nTPM)
- KLLN: (tissue enhanced, 4.1 nTPM)
- TMEM233: (tissue enhanced, 70.2 nTPM)
- UBR3: (tissue enhanced, 68.6 nTPM)
- PGBD4: (tissue enhanced, 4.9 nTPM)
- ARRDC2: (tissue enhanced, 145.8 nTPM)
- SLC2A5: (tissue enhanced, 73.9 nTPM)
- LMOD2: (group enriched, 874.4 nTPM)
- FHL3: (group enriched, 1501.5 nTPM)
- ENSG00000268083: (tissue enhanced, 1.3 nTPM)
- PLA2G4C: (tissue enhanced, 62.5 nTPM)
- EPM2A: (tissue enhanced, 71.9 nTPM)
- RASA4B (RAS p21 protein activator 4B): (tissue enriched, 93.2 nTPM)
- EPDR1: (tissue enhanced, 113.9 nTPM)
- TRPT1: (tissue enhanced, 166.3 nTPM)
- SHISA4: (tissue enhanced, 205.9 nTPM)
- HHATL: (group enriched, 264.6 nTPM)
- MEF2D: (tissue enhanced, 157.9 nTPM)
- PTGES3L: (tissue enhanced, 116.5 nTPM)
- LBX1: (tissue enriched, 23.7 nTPM)
- LSMEM2: (tissue enhanced, 15.1 nTPM)
- CAVIN4: (group enriched, 258.4 nTPM)
- ZNF423: (tissue enhanced, 25.8 nTPM)
- DUSP3: (tissue enhanced, 245.3 nTPM)
- KIF1B: (tissue enhanced, 184.8 nTPM)
- ASB4: (tissue enhanced, 32.0 nTPM)
- SMYD1: (group enriched, 462.4 nTPM)
- ATP5F1D: (tissue enhanced, 784.2 nTPM)
- CUL4A: (tissue enhanced, 160.8 nTPM)
- ANK1: (group enriched, 922.8 nTPM)
- SYNM: (tissue enhanced, 585.1 nTPM)
- GPD1L: (tissue enhanced, 148.4 nTPM)
- PLEKHF1: (tissue enhanced, 87.7 nTPM)
- VDAC3: (group enriched, 857.0 nTPM)
- MYBPC1: (group enriched, 10574.4 nTPM)
- MYADML2: (tissue enriched, 78.7 nTPM)
- LOC128125814: (tissue enhanced, 17.2 nTPM)
- FZD9: (tissue enhanced, 6.8 nTPM)
- ADSL: (group enriched, 323.5 nTPM)
- S100A1: (group enriched, 2868.7 nTPM)
- TNNI1: (group enriched, 11781.0 nTPM)
- H4C8: (tissue enhanced, 2.2 nTPM)
- PPM1J: (tissue enhanced, 71.0 nTPM)
- ACO2: (tissue enhanced, 618.6 nTPM)
- ENSG00000256500: (tissue enhanced, 21.3 nTPM)
- CHRNB1: (tissue enhanced, 150.5 nTPM)
- SLC2A4: (tissue enhanced, 219.2 nTPM)
- SATB1: (group enriched, 89.7 nTPM)
- TTN: (tissue enhanced, 861.9 nTPM)
- LRRC20 (leucine rich repeat containing 20): (group enriched, 286.3 nTPM)
- CAB39: (tissue enhanced, 168.0 nTPM)
- TCF15: (tissue enhanced, 19.6 nTPM)
- RORC: (tissue enhanced, 100.2 nTPM)
- HOXC9: (tissue enhanced, 25.6 nTPM)
- RPUSD4: (tissue enhanced, 126.8 nTPM)
- PRKCQ: (group enriched, 115.2 nTPM)
- SLC19A2: (tissue enhanced, 101.6 nTPM)
- RCSD1: (tissue enhanced, 138.5 nTPM)
- LRRC3B: (tissue enhanced, 8.8 nTPM)
- KPNA4: (group enriched, 116.7 nTPM)
- CSRP3: (tissue enhanced, 1545.8 nTPM)
- KLHDC3: (tissue enhanced, 370.7 nTPM)
- TMEM70: (tissue enriched, 95.2 nTPM)
- COQ9: (tissue enhanced, 239.3 nTPM)
- COX7C (cytochrome c oxidase subunit 7C): (tissue enhanced, 2234.1 nTPM)
- NPLOC4: (tissue enhanced, 155.9 nTPM)
- TMOD1: (tissue enhanced, 234.3 nTPM)
- SNURF: (tissue enhanced, 58.2 nTPM)
- TMEM108: (tissue enhanced, 21.7 nTPM)
- ILRUN: (tissue enhanced, 202.1 nTPM)
- CKM: (group enriched, 68908.9 nTPM)
- AK3: (tissue enhanced, 227.6 nTPM)
- ADRM1: (tissue enhanced, 376.2 nTPM)
- TMEM143: (tissue enhanced, 89.4 nTPM)
- UTP11: (group enriched, 111.8 nTPM)
- TRO (trophinin): (tissue enhanced, 29.1 nTPM)
- TRIM7: (tissue enhanced, 181.0 nTPM)
- COQ10A: (group enriched, 263.1 nTPM)
- CKMT2: (group enriched, 1341.7 nTPM)
- CLIC5 (CLIC family member 5): (tissue enhanced, 271.2 nTPM)
- ENSG00000255432: (tissue enhanced, 1.0 nTPM)
- GREB1L: (tissue enhanced, 8.3 nTPM)
- MYBPH: (tissue enhanced, 72.9 nTPM)
- COX7B: (tissue enhanced, 1052.7 nTPM)
- ZNF530: (tissue enhanced, 5.9 nTPM)
